niflumic acid
Homo sapiens, Harmonizome dataset Guide to Pharmacology Chemical Ligands of Receptors

Link: http://www.guidetopharmacology.org/GRAC/LigandDisplayForward?ligandId=2439
Set type: ligand (chemical)
Association: receptor-ligand (chemical) associations by expert curation
Measurement: association by literature curation

Genes (7):
- ANO1 (anoctamin 1)
- CLCN1 (chloride voltage-gated channel 1)
- CLCNKA (chloride voltage-gated channel Ka)
- CLCNKB (chloride voltage-gated channel Kb)
- KCNQ1 (potassium voltage-gated channel subfamily Q member 1)
- TRPA1 (transient receptor potential cation channel subfamily A member 1)
- TRPC4 (transient receptor potential cation channel subfamily C member 4)
